# PMC4407272-elife06857s002.xlsx-Hermes shBRG1 Down-List-Ensembl Gene Id

Organism: Homo sapiens
Source: Enrichr library Rummagene signatures
Set type: gene sets mined from supplementary tables of open-access papers
Resource: https://rummagene.com/

Labelled down (477):
ABCA12, ABHD10, ACBD7, ACOT12, ACP3, ACP5, ACSL5, ADAMTS2, ADORA1, ADSS1, ADSS2, AEBP1, AIDA, AIF1L, AIM2, ALDH1B1, ALDH2, ALS2CL, ANKRD46, ANKUB1, ANXA13, APOBEC2, APOC1, APOE, APOLD1,
ARHGAP31, ARHGDIB, ASAH1, ASB1, ASGR1, ASIC4, ASIP, ASRGL1, ATP1A3, ATP1B1, ATP6V1C1, AZGP1, B4GALT6, BBS12, BCAN, BCAS1, BCL2, BEST1, BHLHE41, BIRC7, BPGM, BTK, C1S, C9, CA14,
CAMKK1, CAPN11, CAPN3, CAPZA1, CASP1, CCDC171, CCDC62, CCNA2, CD4, CD46, CD79B, CD84, CDC25C, CDC42EP3, CDC6, CDCA8, CDK6, CEACAM1, CEACAM21, CEACAM5, CEACAM6, CEACAM7, CENPN, CHRM1, CHRNA1,
CHSY3, CISD2, CKAP2L, CKS1B, CLCN4, CLDN14, CLN6, CLOCK, CNTFR, CNTNAP3, CNTNAP3B, CNTNAP3C, COL17A1, COL24A1, COL6A3, CORO2B, CPB2, CPN1, CPXM1, CPXM2, CRACR2B, CSMD1, CTH, CTHRC1, CTSS,
CYB5R2, CYP4F11, CYP4F12, CYP4F2, DACT3, DAPL1, DBF4, DCAF12L1, DCAF12L2, DCT, DDIAS, DEFB126, DENND2D, DEPDC1, DEPDC1B, DERL3, DGCR6, DGCR6L, DGKG, DHRSX, DICER1, DIPK1A, DIPK1C, DISC1, DLL3,
DMXL2, DNAJB11, DNAJC3, DNASE2B, DRP2, EFCC1, EGF, EGLN3, EGR1, EGR3, ELAPOR1, EML6, ENDOU, ENTHD1, ENTPD4, EPHX1, ERC2, ERCC6L, ERLIN1, ERLIN2, ERO1B, ESF1, EXTL1, FABP3, FABP7,
FAM13B, FAM151B, FAM174B, FANCB, FBXO10, FCGR2A, FCRLA, FEN1, FES, FGL2, FILIP1, FMNL1, FNIP2, FRMD4B, FSTL1, FSTL4, FYTTD1, FZD6, GALNT3, GALNT6, GAPDHS, GCH1, GCNT3, GDF11, GDF15,
GDPD5, GHR, GIMAP5, GINM1, GINS4, GJB1, GNG5, GNG5B, GNS, GPAM, GPR146, GPR19, GPR65, GPSM3, GPX3, GRAMD2B, GRAP, GRAPL, GRB14, GRK3, HABP4, HAS2, HASPIN, HELLS, HEXB,
HINT1, HJURP, HLA-DMA, HMGB2, HMGCR, HMGCS1, HMMR, HNF1A, HOGA1, HOXD1, HPDL, HPGD, HSD17B7, HTR2B, HTR3B, HTRA3, IGFBP2, IGLON5, IGSF8, IL11RA, IL2RB, IL33, IL7R, ILDR2, INIP,
INSIG1, IP6K3, IQGAP3, ITGA7, ITGAX, ITIH3, ITK, JAZF1, KCNAB1, KCNJ10, KCNJ13, KCNN3, KIAA1210, KIF16B, KIF1A, KIF21B, KIF4A, KIF4B, KLF15, KRT23, KRT79, KTN1, LAMB3, LDB3, LGI3,
LIMS2, LINS1, LIPG, LMNB1, LMOD1, LMTK1, LNP1, LOX, LPAR6, LPIN1, LRRN4CL, LTK, LY96, LYPLA1, MAG, MAP1B, MAP7D2, MARCHF3, MBP, MCAM, METTL9, MGAT4A, MNMIP1, MPZ, MS4A7,
MSMO1, MTTP, MYO7A, MYO7B, MYOZ1, MYOZ2, NARS2, NCALD, NCKAP1L, NES, NFIA, NIN, NINJ2, NLGN1, NMU, NNAT, NOSTRIN, NOTUM, NRTN, NUF2, NYNRIN, OIP5, OPRD1, OPRK1, OR2AT4,
ORC6, OSTM1, P2RY1, PCSK9, PDE1A, PDE1B, PIK3AP1, PIMREG, PKD1L1, PKLR, PLA1A, PLCE1, PLCL1, PLEK2, PLK4, PLN, PLSCR4, PLXNC1, PM20D2, PMP2, PNPLA3, PNPLA8, POC1A, POLQ, POU2F2,
PPAT, PPEF1, PPP1R14C, PPP1R1A, PPP1R3A, PREX1, PRKCH, PRL, PRODH, PRR11, PRRG1, PRSS1, PRSS2, PRSS3, PRSS3P2, PSG1, PSG3, PSG4, PSG6, PSG7, PSG8, PSG9, PTGS1, PTPN7, PURB,
PYROXD2, RAB32, RAB38, RAC2, RAD51AP1, RAD54L, RAD9A, RAP1GAP, RARB, RASA2, RASGRP3, RCOR1, RGS1, RMND5A, RNF157, RPH3A, RPN2, RTF1, RTN4R, RXYLT1, S100A1, S100B, SCARA3, SCN5A, SCUBE3,
SEC14L5, SEMA3A, SEMA5A, SEMA6A, SEMA6D, SERPINA1, SERPINF1, SFTPC, SGCA, SHC2, SIM1, SLAMF8, SLC16A10, SLC19A2, SLC19A3, SLC25A48, SLC28A3, SLC35F5, SLC45A2, SLC4A4, SLC5A10, SLC5A4, SLC7A2, SLC7A3, SLC7A7,
SLCO2B1, SLCO4A1, SMARCA4, SMPDL3B, SNAI1, SNAP25, SNCG, SNTG1, SNX4, SOX2, SP140, SP140L, SPP1, SPTA1, SPTLC3, SPX, SRGN, SSX1, SSX2, SSX2B, SSX3, SSX4, SSX4B, SSX5, SSX6P,
SSX7, SSX8P, SSX9P, ST6GALNAC1, STAM, STOX1, STRADB, SULT1C2, SYTL4, TCAF1, TEX14, TEX30, TG, TGFBR2, TKTL1, TLCD2, TM4SF19, TMC8, TMCC2, TMED10, TMEM130, TMEM176A, TMEM181, TMEM59L, TMEM97,
TMEM98, TNFRSF19, TNFRSF1B, TNFSF15, TNFSF4, TNS1, TPPP, TRIM63, TRIP13, TRPM1, TSPAN10, TSPO2, TTC39A, TTPA, TYRP1, UNC13A, UNC5CL, USP51, VAMP3, VAPA, VAV3, VEGFD, ZC3H12C, ZC3H13, ZFC3H1,
ZNF367, ZNF703

Study: PMC4407272
